Organism: Mus musculus
Source: miEAA, GO Annotations indirect mature

microRNAs (17):
- mmu-let-7i-5p
- mmu-miR-122-5p
- mmu-miR-142a-3p
- mmu-miR-146a-5p
- mmu-miR-181a-5p
- mmu-miR-181b-5p
- mmu-miR-223-3p
- mmu-miR-3112-5p
- mmu-miR-329-3p
- mmu-miR-33-5p
- mmu-miR-3473c
- mmu-miR-362-3p
- mmu-miR-376b-3p
- mmu-miR-410-5p
- mmu-miR-466i-3p
- mmu-miR-9-5p
- mmu-miR-98-5p

microRNA set: regulation of vascular endothelial growth factor production (GO:0010574)
